Disease: developmental and epileptic encephalopathy 27
Species: Homo sapiens
Database: Rat Genome Database disease ontology annotations
Description: A developmental and epileptic encephalopathy characterized by early onset seizures, delayed psychomotor development and intellectual disability with variable severity that has material basis in heterozygous mutation in the GRIN2B gene on chromosome 12p12.
Identifier: DOID:0080444
Synonyms: DEE27; early infantile epileptic encephalopathy 27; EIEE27
Parent terms: is a early infantile epileptic encephalopathy; is a autosomal dominant disease; is a developmental and epileptic encephalopathy
Evidence codes: IAGP association of genotype and phenotype

Genes annotated directly (1):
- GRIN2B (glutamate ionotropic receptor NMDA type subunit 2B): IAGP from ClinVar; IAGP from OMIM; IAGP from ClinVar PMID:16199547; 10 more
